Organism: Danio rerio
Source: Gene Ontology annotations
Aspect: biological process
Evidence codes: IBA biological aspect of ancestor; IEA electronic annotation

Genes annotated directly (2):
- mettl1 (methyltransferase 1, tRNA methylguanosine): involved in, IBA
- wdr4 (WD repeat domain 4): involved in, IEA

Further genes annotated to more specific terms (1):
- rnmt (RNA (guanine-7-) methyltransferase)

GO term: RNA (guanine-N7)-methylation
The addition of a methyl group to the N7 atom in the base portion of a guanine nucleotide residue in an RNA molecule.
Identifier: GO:0036265
Parent terms: is a RNA methylation
Child terms with annotated genes: tRNA (guanine-N7)-methylation (2); RNA 5'-cap (guanine-N7)-methylation (1)
